GATA1 (GATA binding protein 1)
Homo sapiens, TFLink, small-scale evidence

Targets (67):
- AGGF1 (angiogenic factor with G-patch and FHA domains 1): chromatin immunoprecipitation assay, electrophoretic mobility shift assay, inferred by curator [GTRD, HTRI, TRRUST]; PMID 22900683, 29087512, 27924024, 19556247
- ALAS2 (5'-aminolevulinate synthase 2): chromatin immunoprecipitation assay, inferred by curator [GTRD, HTRI, ReMap, TRRD_via_DoRothEA, TRRUST]; PMID 29126285, 11752324, 19941826, 27924024, 23935018, 29087512 and 1 more
- ASIC4 (acid sensing ion channel subunit family member 4): chromatin immunoprecipitation assay, inferred by curator [HTRI, ORegAnno, ReMap]; PMID 29126285, 26578589, 22951020, 19941826, 22900683
- BACE1 (beta-secretase 1): chromatin immunoprecipitation assay, inferred by curator [ReMap, TRRUST]; PMID 29126285, 29087512, 12815710
- BACH1 (BTB domain and CNC homolog 1): chromatin immunoprecipitation assay, inferred by curator [GTRD, TRRUST]; PMID 29087512, 27924024, 16492768
- BDKRB1 (bradykinin receptor B1): chromatin immunoprecipitation assay, inferred by curator [GTRD, TRRUST]; PMID 27924024, 29087512, 10842322
- BRIP1 (BRCA1 interacting DNA helicase 1): chromatin immunoprecipitation assay, inferred by curator [GTRD, ReMap, TRRUST]; PMID 29087512, 29126285, 27924024, 16492768
- BST2 (bone marrow stromal cell antigen 2): chromatin immunoprecipitation assay, inferred by curator [GTRD, ReMap, TRRUST]; PMID 29087512, 29126285, 27924024, 16249385
- CBFB (core-binding factor subunit beta): chromatin immunoprecipitation assay, inferred by curator [GTRD, ReMap, TRRUST]; PMID 29087512, 19825991, 29126285, 27924024
- CCR3 (C-C motif chemokine receptor 3): chromatin immunoprecipitation assay, electrophoretic mobility shift assay, inferred by curator [HTRI, ReMap, TRRUST]; PMID 29126285, 21041734, 22217447, 29087512, 22900683
- CDA (cytidine deaminase): inferred by curator [TRRUST]; PMID 29087512, 14744791
- CDC6 (cell division cycle 6): chromatin immunoprecipitation assay, inferred by curator [GTRD, ReMap, TRRUST]; PMID 22871742, 29087512, 29126285, 27924024
- CEBPA (CCAAT enhancer binding protein alpha): inferred by curator [TRRUST]; PMID 19825991, 29087512
- COPS5 (COP9 signalosome subunit 5): chromatin immunoprecipitation assay, inferred by curator [GTRD, HTRI, IntAct_via_DoRothEA, ReMap, TRRUST]; PMID 21689417, 29126285, 24234451, 19941826, 27924024, 29087512 and 1 more
- CTSE (cathepsin E): chromatin immunoprecipitation assay, inferred by curator [GTRD, ReMap, TFactS_via_DoRothea]; PMID 22761861, 29126285, 27924024, 11322887
- CYBB (cytochrome b-245 beta chain): chromatin immunoprecipitation assay, electrophoretic mobility shift assay, inferred by curator [GTRD, HTRI, TRRUST]; PMID 29087512, 22900683, 10734088, 27924024
- DACH1 (dachshund family transcription factor 1): chromatin immunoprecipitation assay, inferred by curator [GTRD, TRRUST]; PMID 29087512, 27924024, 22902925
- DICER1 (dicer 1, ribonuclease III): chromatin immunoprecipitation assay, inferred by curator [GTRD, ReMap, TRRUST]; PMID 29087512, 29126285, 27924024, 23426981
- DPYSL2 (dihydropyrimidinase like 2): chromatin immunoprecipitation assay, inferred by curator [GTRD, HTRI, ReMap, TRRUST]; PMID 29126285, 15207709, 19941826, 27924024, 29087512, 22900683
- EPO (erythropoietin): chromatin immunoprecipitation assay, electrophoretic mobility shift assay, inferred by curator [HTRI, ReMap, TRRUST]; PMID 29126285, 8677751, 29087512, 22900683, 16471262
- EPOR (erythropoietin receptor): chromatin immunoprecipitation assay, inferred by curator [GTRD, HTRI, ReMap, TRRUST]; PMID 29126285, 23577103, 19941826, 8513868, 27924024, 7659529 and 3 more
- EPX (eosinophil peroxidase): chromatin immunoprecipitation assay, inferred by curator [ReMap, TRRUST]; PMID 8677751, 29087512, 29126285, 16471262
- F13A1 (coagulation factor XIII A chain): chromatin immunoprecipitation assay, inferred by curator [GTRD, TRRUST]; PMID 10037697, 29087512, 27924024
- FCER1A (Fc epsilon receptor Ia): chromatin immunoprecipitation assay, inferred by curator [GTRD, ReMap, TRRUST]; PMID 24639354, 29126285, 27924024, 29087512, 11971001
- FLI1 (Fli-1 proto-oncogene, ETS transcription factor): chromatin immunoprecipitation assay, inferred by curator [GTRD, TRRUST]; PMID 10523830, 29087512, 27924024, 12724402
- FURIN (furin, paired basic amino acid cleaving enzyme): chromatin immunoprecipitation assay, inferred by curator [GTRD, HTRI, ReMap, TRRUST]; PMID 29126285, 19941826, 12411321, 27924024, 29087512, 22900683
- GATA1 (GATA binding protein 1): chromatin immunoprecipitation assay, inferred by curator [GTRD, HTRI, ReMap, TRRUST]; PMID 29126285, 20542454, 16492768, 19941826, 27924024, 17628529 and 2 more
- GFI1B (growth factor independent 1B transcriptional repressor): chromatin immunoprecipitation assay, inferred by curator [GTRD, HTRI, ReMap, TRRUST]; PMID 19965638, 29126285, 19522008, 20564185, 19941826, 27924024 and 2 more
- GNAS (GNAS complex locus): chromatin immunoprecipitation assay, inferred by curator [GTRD, TRRUST]; PMID 29087512, 27924024, 11418466
- GP1BB (glycoprotein Ib platelet subunit beta): chromatin immunoprecipitation assay, inferred by curator [GTRD, ReMap, TRRUST]; PMID 29126285, 8703016, 27924024, 11418466, 29087512
- GP6 (glycoprotein VI platelet): chromatin immunoprecipitation assay, inferred by curator [GTRD, HTRI, ReMap, TRRUST]; PMID 12377757, 29126285, 19941826, 27924024, 29087512, 22900683
- GP9 (glycoprotein IX platelet): chromatin immunoprecipitation assay, inferred by curator [GTRD, HTRI, ReMap, TRRUST]; PMID 29126285, 20564185, 19941826, 15466856, 27924024, 11418466 and 2 more
- GYPB (glycophorin B (MNS blood group)): chromatin immunoprecipitation assay, inferred by curator [GTRD, ReMap, TRRUST]; PMID 29087512, 1396593, 29126285, 27924024
- HBA1 (hemoglobin subunit alpha 1): inferred by curator [TRRUST]; PMID 20564185, 29087512, 12609092
- HBA1;HBA2: chromatin immunoprecipitation assay, inferred by curator [GTRD, ReMap, TRRUST]; PMID 29126285, 20564185, 27924024, 12609092, 29087512
- HBA2 (hemoglobin subunit alpha 2): inferred by curator [TRRUST]; PMID 20564185, 29087512, 12609092
- HBB (hemoglobin subunit beta): DNase I footprinting, chromatin immunoprecipitation assay, electrophoretic mobility shift assay, inferred by curator [GTRD, HTRI, ORegAnno, ReMap, TRRUST]; PMID 3243278, 2461328, 29126285, 15358512, 20564185, 26578589 and 6 more
- HBE1 (hemoglobin subunit epsilon 1): chromatin immunoprecipitation assay, inferred by curator [GTRD, HTRI, TRRUST]; PMID 19941826, 27924024, 8423810, 29087512, 22900683
- HBG1 (hemoglobin subunit gamma 1): DNase I footprinting, chromatin immunoprecipitation assay, electrophoretic mobility shift assay, inferred by curator [GTRD, HTRI, TRRUST]; PMID 16200778, 2336386, 27924024, 12609092, 2734104, 29087512 and 1 more
- HCFC1R1 (host cell factor C1 regulator 1): chromatin immunoprecipitation assay, inferred by curator [GTRD, ReMap, TRRUST]; PMID 29126285, 29087512, 22187427, 27924024
- HCRT (hypocretin neuropeptide precursor): inferred by curator [TRRUST]; PMID 29087512, 18191920
- HEMGN (hemogen): chromatin immunoprecipitation assay, inferred by curator [GTRD, HTRI, ReMap, TRRUST]; PMID 29126285, 18599389, 20564185, 19941826, 27924024, 29087512 and 1 more
- IFNG (interferon gamma): inferred by curator [TRRUST]; PMID 12836278, 29087512
- IL33R (interleukin 33 receptor): chromatin immunoprecipitation assay, inferred by curator [GTRD, HTRI, ReMap, TRRUST]; PMID 22865859, 29126285, 19941826, 27924024, 29087512, 22900683
- INHA (inhibin subunit alpha): chromatin immunoprecipitation assay, inferred by curator [GTRD, HTRI, ORegAnno]; PMID 26578589, 22951020, 19941826, 27924024, 22900683
- ITGA2B (integrin subunit alpha 2b): chromatin immunoprecipitation assay, inferred by curator [GTRD, HTRI, ReMap, TRRUST]; PMID 29126285, 19941826, 27924024, 8408012, 29087512, 22900683
- KLF1 (KLF transcription factor 1): chromatin immunoprecipitation assay, inferred by curator [GTRD, HTRI, ReMap, TRRUST]; PMID 18487511, 29126285, 20564185, 19941826, 27924024, 29087512 and 1 more
- LTBP4 (latent transforming growth factor beta binding protein 4): chromatin immunoprecipitation assay, inferred by curator [GTRD, HTRI, TRRUST]; PMID 19941826, 23741501, 27924024, 29087512, 22900683
- MPL (MPL proto-oncogene, thrombopoietin receptor): chromatin immunoprecipitation assay, inferred by curator [HTRI, TRRUST]; PMID 19941826, 29087512, 15466856, 22900683
- MUC1 (mucin 1, cell surface associated): chromatin immunoprecipitation assay, inferred by curator [GTRD, ReMap, TRRUST]; PMID 17078870, 29087512, 29126285, 27924024
- NFE2 (nuclear factor, erythroid 2): chromatin immunoprecipitation assay, inferred by curator [GTRD, HTRI, ReMap, TRRUST]; PMID 29126285, 20564185, 19941826, 16648487, 27924024, 29087512 and 1 more
- PBXIP1 (PBX homeobox interacting protein 1): chromatin immunoprecipitation assay, inferred by curator [GTRD, TRRUST]; PMID 29087512, 22187427, 27924024
- PF4 (platelet factor 4): inferred by curator [TRRUST]; PMID 12609849, 29087512
- PLPPR3 (phospholipid phosphatase related 3): inferred by curator [TRRUST]; PMID 29087512, 10438731, 12202480
- PPOX (protoporphyrinogen oxidase): chromatin immunoprecipitation assay, inferred by curator [GTRD, HTRI, ReMap, TRRUST]; PMID 29126285, 18191920, 19941826, 27924024, 29087512, 22900683
- PRG2 (proteoglycan 2, pro eosinophil major basic protein): chromatin immunoprecipitation assay, inferred by curator [GTRD, HTRI, ReMap, TRRUST]; PMID 29126285, 12202480, 19941826, 10438731, 27924024, 29087512 and 1 more
- PTGFR (prostaglandin F receptor): chromatin immunoprecipitation assay, inferred by curator [GTRD, TRRUST]; PMID 14746914, 29087512, 27924024
- PXDN (peroxidasin): inferred by curator [TRRUST]; PMID 29087512, 10438731, 12202480
- RNASE2 (ribonuclease A family member 2): chromatin immunoprecipitation assay, electrophoretic mobility shift assay, inferred by curator [HTRI]; PMID 19279013, 22900683
- RUNX1 (RUNX family transcription factor 1): chromatin immunoprecipitation assay, inferred by curator [GTRD, HTRI, ReMap, TRRUST]; PMID 29126285, 19941826, 16628190, 27924024, 29087512, 22900683
- SEMG1 (semenogelin 1): chromatin immunoprecipitation assay, inferred by curator [GTRD, ReMap, TRRUST]; PMID 18602691, 29087512, 29126285, 27924024
- SMAD1 (SMAD family member 1): chromatin immunoprecipitation assay, inferred by curator [GTRD, TRRUST]; PMID 22036566, 29087512, 27924024
- SPI1 (Spi-1 proto-oncogene): chromatin immunoprecipitation assay, inferred by curator [GTRD, HTRI, ReMap, TRRUST]; PMID 29126285, 19941826, 27924024, 10753833, 20304827, 29087512 and 1 more
- TAL1 (TAL bHLH transcription factor 1, erythroid differentiation factor): chromatin immunoprecipitation assay, inferred by curator [GTRD, HTRI, ReMap, TRRUST]; PMID 29126285, 19941826, 27924024, 29087512, 22900683, 8058326
- TBXA2R (thromboxane A2 receptor): chromatin immunoprecipitation assay, electrophoretic mobility shift assay, inferred by curator [HTRI, ReMap, TRRUST]; PMID 18698092, 29087512, 29126285, 22900683
- WT1 (WT1 transcription factor): chromatin immunoprecipitation assay, electrophoretic mobility shift assay, inferred by curator [GTRD, HTRI, TRRUST]; PMID 10360378, 19941826, 27924024, 29087512, 22900683, 19212333
- ZNF268 (zinc finger protein 268): chromatin immunoprecipitation assay, inferred by curator [GTRD, ReMap, TRRUST]; PMID 29126285, 29087512, 22235304, 27924024
